Organism: Homo sapiens
Source: Harmonizome dataset DISEASES Text-mining Gene-Disease Association Evidence Scores
Set type: disease
Association: gene-disease associations from automated text-mining of biomedical literature
Measurement: association by text-mining

Genes (110):
THPO, GBA1, F2, EVL, PIGA, RFXANK, NAAA, ALB, HBB, EIF2AK1, F3, LCOR, PSMG3, CYGB, LSS, PROS1, CD93, PDSS1, GBA2, SECISBP2, G6PD, F5, TF, CD7, GOT1,
KRT84, CD4, GOT2, CHIT1, PKLR, BCAM, SOX18, GGT1, HBA1, ALPG, ALPP, ALPL, BCHE, PPP1R15A, SERPINC1, HBA2, SLC50A1, CAND2, PIK3R1, PKM, SCG5, SMPD1, SCN2A, CDK11A, ANK1,
ITGA2B, KCNJ13, ADGRV1, FTL, FTH1, HBD, TNFRSF8, CD79A, DNM2, CRP, FOXP3, HP, HPN, ACP3, HPR, CD68, NAA50, HBE1, SACS, PKHD1, SLC37A4, PRIMA1, PTPRC, SIK1, GART,
UROS, CPN1, PIK3CG, CD5, CCL18, GGT2P, PLAT, PPBP, WAS, IFNA21, SPTB, IL3, IFNA17, LIPE, LYZ, NELFCD, SPTA1, GPI, IRF6, ADA, ERAS, GRB2, MTHFR, KRT7, MPL,
CD19, IL17A, NCAM1, PDGFB, CENPV, PIK3C2A, CXCL10, CDA, IFNA2, ITGAE

Gene list: splenic disease
